telomere maintenance via telomere lengthening
Gallus gallus, Gene Ontology annotations

Any process that contributes to the maintenance of proper telomeric length and structure by affecting and monitoring the activity of telomeric proteins and lengthening the telomeric DNA.

Identifier: GO:0010833
Parent terms: is a telomere maintenance
Child terms with annotated genes: telomere maintenance via telomerase (10)
Aspect: biological process
Evidence codes: IBA biological aspect of ancestor; IEA electronic annotation; ISS sequence or structural similarity

Genes annotated directly (7):
- A0A8V0XUV6: involved in, IBA; IEA
- CTC1 (CTS telomere maintenance complex component 1): involved in, IBA
- DCLRE1B (DNA cross-link repair 1B): involved in, IEA
- RAD51 (RAD51 recombinase): involved in, IEA
- STN1 (STN1, CST complex subunit): involved in, IBA; IEA
- TERF2IP (TERF2 interacting protein): involved in, ISS; IBA
- ZBTB48 (zinc finger and BTB domain containing 48): involved in, IEA

Further genes annotated to more specific terms (10):
XRCC5 POT1 TERT HMBOX1 ACD RPA1 DKC1 RAD50 TERF1 PTGES3
